methylglyoxal reductase (NADH) activity
Candida albicans SC5314, Gene Ontology annotations

Catalysis of the reaction: (R)-lactaldehyde + NAD+ = methylglyoxal + NADH + H+.

Identifier: GO:0019170
Synonyms: D-lactaldehyde dehydrogenase activity; methylglyoxal reductase (NADH-dependent) activity; methylglyoxal reductase activity
Parent terms: is a oxidoreductase activity, acting on the CH-OH group of donors, NAD or NADP as acceptor
Aspect: molecular function
Evidence codes: IDA direct assay

Genes annotated directly (1):
- ADH1 (Adh1p): enables, IDA PMID:24607541
